Organism: Homo sapiens
Source: CellMarker 2.0 (part 7 of 9)
Tissue: Fetal kidney
Condition: normal

Marker genes, continued:
- RBBP7: single-cell sequencing (PMID 30093597)
- RBBP8: single-cell sequencing (PMID 30093597)
- RBCK1: single-cell sequencing (PMID 30093597)
- RBIS: reported as C8orf59; single-cell sequencing (PMID 30093597)
- RBL2 (RB transcriptional corepressor like 2): single-cell sequencing (PMID 30093597)
- RBM10: single-cell sequencing (PMID 30093597)
- RBM12: single-cell sequencing (PMID 30093597)
- RBM14: single-cell sequencing (PMID 30093597)
- RBM15: single-cell sequencing (PMID 30093597)
- RBM17: single-cell sequencing (PMID 30093597)
- RBM19: single-cell sequencing (PMID 30093597)
- RBM22: single-cell sequencing (PMID 30093597)
- RBM23: single-cell sequencing (PMID 30093597)
- RBM24: single-cell sequencing (PMID 30093597)
- RBM25: single-cell sequencing (PMID 30093597)
- RBM26 (RNA binding motif protein 26): single-cell sequencing (PMID 30093597)
- RBM28: single-cell sequencing (PMID 30093597)
- RBM3: single-cell sequencing (PMID 30093597)
- RBM33: single-cell sequencing (PMID 30093597)
- RBM34: single-cell sequencing (PMID 30093597)
- RBM38: single-cell sequencing (PMID 30093597)
- RBM39: single-cell sequencing (PMID 30093597)
- RBM4: single-cell sequencing (PMID 30093597)
- RBM42: single-cell sequencing (PMID 30093597)
- RBM48: single-cell sequencing (PMID 30093597)
- RBM5: single-cell sequencing (PMID 30093597)
- RBM6: single-cell sequencing (PMID 30093597)
- RBM7: single-cell sequencing (PMID 30093597)
- RBM8A: single-cell sequencing (PMID 30093597)
- RBMS1: single-cell sequencing (PMID 30093597)
- RBMX: single-cell sequencing (PMID 30093597)
- RBMXL1: single-cell sequencing (PMID 30093597)
- RBX1: single-cell sequencing (PMID 30093597)
- RC3H1: single-cell sequencing (PMID 30093597)
- RC3H2 (ring finger and CCCH-type domains 2): single-cell sequencing (PMID 30093597)
- RCC1: single-cell sequencing (PMID 30093597)
- RCC1L: reported as WBSCR16; single-cell sequencing (PMID 30093597)
- RCE1: single-cell sequencing (PMID 30093597)
- RCN1: single-cell sequencing (PMID 30093597)
- RCN2 (reticulocalbin 2): single-cell sequencing (PMID 30093597)
- RCSD1: single-cell sequencing (PMID 30093597)
- RDH5 (retinol dehydrogenase 5): single-cell sequencing (PMID 30093597)
- REC8: single-cell sequencing (PMID 30093597)
- RECQL: single-cell sequencing (PMID 30093597)
- REEP5: single-cell sequencing (PMID 30093597)
- REL: single-cell sequencing (PMID 30093597)
- RELA (RELA proto-oncogene, NF-kB subunit): single-cell sequencing (PMID 30093597)
- RELB: single-cell sequencing (PMID 30093597)
- RER1: single-cell sequencing (PMID 30093597)
- RESF1: reported as KIAA1551; single-cell sequencing (PMID 30093597)
- REST: single-cell sequencing (PMID 30093597)
- RETREG1: reported as FAM134B; single-cell sequencing (PMID 30093597)
- RETREG3: reported as FAM134C; single-cell sequencing (PMID 30093597)
- REV3L: single-cell sequencing (PMID 30093597)
- REX1BD: reported as C19orf60; single-cell sequencing (PMID 30093597)
- REXO4: single-cell sequencing (PMID 30093597)
- RFC1 (replication factor C subunit 1): single-cell sequencing (PMID 30093597)
- RFC2: single-cell sequencing (PMID 30093597)
- RFFL: single-cell sequencing (PMID 30093597)
- RFTN1 (raftlin, lipid raft linker 1): single-cell sequencing (PMID 30093597)
- RFXANK: single-cell sequencing (PMID 30093597)
- RFXAP: single-cell sequencing (PMID 30093597)
- RGCC (regulator of cell cycle): single-cell sequencing (PMID 30093597)
- RGL4: single-cell sequencing (PMID 30093597)
- RGS1: single-cell sequencing (PMID 30093597)
- RGS14: single-cell sequencing (PMID 30093597)
- RGS16: single-cell sequencing (PMID 30093597)
- RGS3: single-cell sequencing (PMID 30093597)
- RGS9: single-cell sequencing (PMID 30093597)
- RHEB: single-cell sequencing (PMID 30093597)
- RHEBL1: single-cell sequencing (PMID 30093597)
- RHNO1 (RAD9-HUS1-RAD1 interacting nuclear orphan 1): single-cell sequencing (PMID 30093597)
- RHOA: single-cell sequencing (PMID 30093597)
- RHOC: single-cell sequencing (PMID 30093597)
- RHOF: single-cell sequencing (PMID 30093597)
- RHOG (ras homolog family member G): single-cell sequencing (PMID 30093597)
- RHOH: single-cell sequencing (PMID 30093597)
- RHOT2: single-cell sequencing (PMID 30093597)
- RIC8A: single-cell sequencing (PMID 30093597)
- RICTOR: single-cell sequencing (PMID 30093597)
- RIF1: single-cell sequencing (PMID 30093597)
- RIGI: single-cell sequencing (PMID 30093597)
- RIN3: single-cell sequencing (PMID 30093597)
- RING1: single-cell sequencing (PMID 30093597)
- RINL: single-cell sequencing (PMID 30093597)
- RINT1: single-cell sequencing (PMID 30093597)
- RIOK1: single-cell sequencing (PMID 30093597)
- RIOK3 (RIO kinase 3): single-cell sequencing (PMID 30093597)
- RIPOR2: reported as FAM65B; single-cell sequencing (PMID 30093597)
- RITA1: single-cell sequencing (PMID 30093597)
- RLF: single-cell sequencing (PMID 30093597)
- RLIG1: single-cell sequencing (PMID 30093597)
- RMDN3: single-cell sequencing (PMID 30093597)
- RMI2 (RecQ mediated genome instability 2): single-cell sequencing (PMID 30093597)
- RMND5A: single-cell sequencing (PMID 30093597)
- RMP64: reported as C3orf17; single-cell sequencing (PMID 30093597)
- RNASEH1: single-cell sequencing (PMID 30093597)
- RNASEH2B: single-cell sequencing (PMID 30093597)
- RNASEH2C: single-cell sequencing (PMID 30093597)
- RNASEK: single-cell sequencing (PMID 30093597)
- RNF10: single-cell sequencing (PMID 30093597)
- RNF11 (ring finger protein 11): single-cell sequencing (PMID 30093597)
- RNF113A: single-cell sequencing (PMID 30093597)
- RNF114 (ring finger protein 114): single-cell sequencing (PMID 30093597)
- RNF115: single-cell sequencing (PMID 30093597)
- RNF125: single-cell sequencing (PMID 30093597)
- RNF126: single-cell sequencing (PMID 30093597)
- RNF138: single-cell sequencing (PMID 30093597)
- RNF139: single-cell sequencing (PMID 30093597)
- RNF145: single-cell sequencing (PMID 30093597)
- RNF149: single-cell sequencing (PMID 30093597)
- RNF157 (ring finger protein 157): single-cell sequencing (PMID 30093597)
- RNF166: single-cell sequencing (PMID 30093597)
- RNF167 (ring finger protein 167): single-cell sequencing (PMID 30093597)
- RNF168: single-cell sequencing (PMID 30093597)
- RNF181: single-cell sequencing (PMID 30093597)
- RNF187: single-cell sequencing (PMID 30093597)
- RNF19A: single-cell sequencing (PMID 30093597)
- RNF213: single-cell sequencing (PMID 30093597)
- RNF34: single-cell sequencing (PMID 30093597)
- RNF40: single-cell sequencing (PMID 30093597)
- RNF43: single-cell sequencing (PMID 30093597)
- RNF44: single-cell sequencing (PMID 30093597)
- RNF5: single-cell sequencing (PMID 30093597)
- RNF6: single-cell sequencing (PMID 30093597)
- RNF7: single-cell sequencing (PMID 30093597)
- RNFT1: single-cell sequencing (PMID 30093597)
- RNGTT: single-cell sequencing (PMID 30093597)
- RNH1: single-cell sequencing (PMID 30093597)
- RNMT: single-cell sequencing (PMID 30093597)
- RNPEPL1: single-cell sequencing (PMID 30093597)
- RNPS1: single-cell sequencing (PMID 30093597)
- RO60 (Ro60, Y RNA binding protein): reported as TROVE2; single-cell sequencing (PMID 30093597)
- ROCK1: single-cell sequencing (PMID 30093597)
- ROM1: single-cell sequencing (PMID 30093597)
- ROMO1: single-cell sequencing (PMID 30093597)
- RORA: single-cell sequencing (PMID 30093597)
- RORC: single-cell sequencing (PMID 30093597)
- RP11-104L21.3: single-cell sequencing (PMID 30093597)
- RP11-105N14.1: single-cell sequencing (PMID 30093597)
- RP11-10L12.4: single-cell sequencing (PMID 30093597)
- RP11-138A9.1: single-cell sequencing (PMID 30093597)
- RP11-138A9.2: single-cell sequencing (PMID 30093597)
- RP11-166P13.4: single-cell sequencing (PMID 30093597)
- RP11-18H21.1: single-cell sequencing (PMID 30093597)
- RP11-210M15.2: single-cell sequencing (PMID 30093597)
- RP11-215P8.3: single-cell sequencing (PMID 30093597)
- RP11-222K16.2: single-cell sequencing (PMID 30093597)
- RP11-255M2.3: single-cell sequencing (PMID 30093597)
- RP11-25K19.1: single-cell sequencing (PMID 30093597)
- RP11-266K4.9: single-cell sequencing (PMID 30093597)
- RP11-291B21.2: single-cell sequencing (PMID 30093597)
- RP11-295P9.13: single-cell sequencing (PMID 30093597)
- RP11-298J20.3: single-cell sequencing (PMID 30093597)
- RP11-302B13.5: single-cell sequencing (PMID 30093597)
- RP11-315I20.1: single-cell sequencing (PMID 30093597)
- RP11-325F22.2: single-cell sequencing (PMID 30093597)
- RP11-326C3.15: single-cell sequencing (PMID 30093597)
- RP11-347P5.1: single-cell sequencing (PMID 30093597)
- RP11-356I2.4: single-cell sequencing (PMID 30093597)
- RP11-356J5.12: single-cell sequencing (PMID 30093597)
- RP11-373D23.3: single-cell sequencing (PMID 30093597)
- RP11-398K22.12: single-cell sequencing (PMID 30093597)
- RP11-412D9.4: single-cell sequencing (PMID 30093597)
- RP11-426C22.5: single-cell sequencing (PMID 30093597)
- RP11-431M7.3: single-cell sequencing (PMID 30093597)
- RP11-455F5.5: single-cell sequencing (PMID 30093597)
- RP11-473I1.5: single-cell sequencing (PMID 30093597)
- RP11-47L3.1: single-cell sequencing (PMID 30093597)
- RP11-488C13.5: single-cell sequencing (PMID 30093597)
- RP11-488L18.10: single-cell sequencing (PMID 30093597)
- RP11-489E7.4: single-cell sequencing (PMID 30093597)
- RP11-48B3.3: single-cell sequencing (PMID 30093597)
- RP11-493L12.4: single-cell sequencing (PMID 30093597)
- RP11-500C11.3: single-cell sequencing (PMID 30093597)
- RP11-51J9.5: single-cell sequencing (PMID 30093597)
- RP11-521B24.3: single-cell sequencing (PMID 30093597)
- RP11-531F16.4: single-cell sequencing (PMID 30093597)
- RP11-533E19.5: single-cell sequencing (PMID 30093597)
- RP11-536K7.5: single-cell sequencing (PMID 30093597)
- RP11-539I5.1: single-cell sequencing (PMID 30093597)
- RP11-539L10.2: single-cell sequencing (PMID 30093597)
- RP11-542M13.3: single-cell sequencing (PMID 30093597)
- RP11-544A12.8: single-cell sequencing (PMID 30093597)
- RP11-635N19.1: single-cell sequencing (PMID 30093597)
- RP11-73E17.2: single-cell sequencing (PMID 30093597)
- RP11-73O6.3: single-cell sequencing (PMID 30093597)
- RP11-763B22.4: single-cell sequencing (PMID 30093597)
- RP11-796E2.4: single-cell sequencing (PMID 30093597)
- RP11-83A24.2: single-cell sequencing (PMID 30093597)
- RP11-936I5.1: single-cell sequencing (PMID 30093597)
- RP3-395M20.12: single-cell sequencing (PMID 30093597)
- RP3-395M20.8: single-cell sequencing (PMID 30093597)
- RP3-508I15.10: single-cell sequencing (PMID 30093597)
- RP4-539M6.22: single-cell sequencing (PMID 30093597)
- RP4-706G24.1: single-cell sequencing (PMID 30093597)
- RP4-728D4.2: single-cell sequencing (PMID 30093597)
- RP5-1028K7.2: single-cell sequencing (PMID 30093597)
- RP5-1085F17.3: single-cell sequencing (PMID 30093597)
- RP5-1171I10.5: single-cell sequencing (PMID 30093597)
- RP5-1180E21.5: single-cell sequencing (PMID 30093597)
- RP5-940J5.9: single-cell sequencing (PMID 30093597)
- RPA1: single-cell sequencing (PMID 30093597)
- RPA2: single-cell sequencing (PMID 30093597)
- RPA3 (replication protein A3): single-cell sequencing (PMID 30093597)
- RPAIN: single-cell sequencing (PMID 30093597)
- RPAP2: single-cell sequencing (PMID 30093597)
- RPE: single-cell sequencing (PMID 30093597)
- RPF1: single-cell sequencing (PMID 30093597)
- RPGR: single-cell sequencing (PMID 30093597)
- RPGRIP1L: single-cell sequencing (PMID 30093597)
- RPIA: single-cell sequencing (PMID 30093597)
- RPL10: single-cell sequencing (PMID 30093597)
- RPL10A (ribosomal protein L10a): single-cell sequencing (PMID 30093597)
- RPL10L: single-cell sequencing (PMID 30093597)
- RPL11: single-cell sequencing (PMID 30093597)
- RPL12: single-cell sequencing (PMID 30093597)
- RPL13: single-cell sequencing (PMID 30093597)
- RPL13A: single-cell sequencing (PMID 30093597)
- RPL14: single-cell sequencing (PMID 30093597)
- RPL15: single-cell sequencing (PMID 30093597)
- RPL17: single-cell sequencing (PMID 30093597)
- RPL18: single-cell sequencing (PMID 30093597)
- RPL18A: single-cell sequencing (PMID 30093597)
- RPL19: single-cell sequencing (PMID 30093597)
- RPL21: single-cell sequencing (PMID 30093597)
- RPL22: single-cell sequencing (PMID 30093597)
- RPL22L1: single-cell sequencing (PMID 30093597)
- RPL23: single-cell sequencing (PMID 30093597)
- RPL23A: single-cell sequencing (PMID 30093597)
- RPL24: single-cell sequencing (PMID 30093597)
- RPL26: single-cell sequencing (PMID 30093597)
- RPL27: single-cell sequencing (PMID 30093597)
- RPL27A: single-cell sequencing (PMID 30093597)
- RPL28: single-cell sequencing (PMID 30093597)
- RPL29: single-cell sequencing (PMID 30093597)
- RPL3: single-cell sequencing (PMID 30093597)
- RPL30: single-cell sequencing (PMID 30093597)
- RPL30-AS1: single-cell sequencing (PMID 30093597)
- RPL31: single-cell sequencing (PMID 30093597)
- RPL32: single-cell sequencing (PMID 30093597)
- RPL34: single-cell sequencing (PMID 30093597)
- RPL35: single-cell sequencing (PMID 30093597)
- RPL35A: single-cell sequencing (PMID 30093597)
- RPL36: single-cell sequencing (PMID 30093597)
- RPL36A: single-cell sequencing (PMID 30093597)
- RPL36AL: single-cell sequencing (PMID 30093597)
- RPL37 (ribosomal protein L37): single-cell sequencing (PMID 30093597)
- RPL37A: single-cell sequencing (PMID 30093597)
- RPL38: single-cell sequencing (PMID 30093597)
- RPL39 (ribosomal protein L39): single-cell sequencing (PMID 30093597)
- RPL4: single-cell sequencing (PMID 30093597)
- RPL41: single-cell sequencing (PMID 30093597)
- RPL5: single-cell sequencing (PMID 30093597)
- RPL6: single-cell sequencing (PMID 30093597)
- RPL7 (ribosomal protein L7): single-cell sequencing (PMID 30093597)
- RPL7A: single-cell sequencing (PMID 30093597)
- RPL7L1: single-cell sequencing (PMID 30093597)
- RPL8: single-cell sequencing (PMID 30093597)
- RPL9: single-cell sequencing (PMID 30093597)
- RPLP0: single-cell sequencing (PMID 30093597)
- RPLP1: single-cell sequencing (PMID 30093597)
- RPLP2: single-cell sequencing (PMID 30093597)
- RPN2 (ribophorin II): single-cell sequencing (PMID 30093597)
- RPRD1B: single-cell sequencing (PMID 30093597)
- RPS10: single-cell sequencing (PMID 30093597)
- RPS11: single-cell sequencing (PMID 30093597)
- RPS12: single-cell sequencing (PMID 30093597)
- RPS13: single-cell sequencing (PMID 30093597)
- RPS14: single-cell sequencing (PMID 30093597)
- RPS15: single-cell sequencing (PMID 30093597)
- RPS15A: single-cell sequencing (PMID 30093597)
- RPS16: single-cell sequencing (PMID 30093597)
- RPS17: single-cell sequencing (PMID 30093597)
- RPS18: single-cell sequencing (PMID 30093597)
- RPS19: single-cell sequencing (PMID 30093597)
- RPS19BP1: single-cell sequencing (PMID 30093597)
- RPS2: single-cell sequencing (PMID 30093597)
- RPS20: single-cell sequencing (PMID 30093597)
- RPS21: single-cell sequencing (PMID 30093597)
- RPS23: single-cell sequencing (PMID 30093597)
- RPS24: single-cell sequencing (PMID 30093597)
- RPS25: single-cell sequencing (PMID 30093597)
- RPS26: single-cell sequencing (PMID 30093597)
- RPS27: single-cell sequencing (PMID 30093597)
- RPS27A: single-cell sequencing (PMID 30093597)
- RPS27L: single-cell sequencing (PMID 30093597)
- RPS28: single-cell sequencing (PMID 30093597)
- RPS29: single-cell sequencing (PMID 30093597)
- RPS3: single-cell sequencing (PMID 30093597)
- RPS3A: single-cell sequencing (PMID 30093597)
- RPS4X: single-cell sequencing (PMID 30093597)
- RPS4Y1: single-cell sequencing (PMID 30093597)
- RPS5: single-cell sequencing (PMID 30093597)
- RPS6: single-cell sequencing (PMID 30093597)
- RPS6KA1: single-cell sequencing (PMID 30093597)
- RPS6KA3: single-cell sequencing (PMID 30093597)
- RPS6KA5: single-cell sequencing (PMID 30093597)
- RPS6KB1: single-cell sequencing (PMID 30093597)
- RPS6KB2: single-cell sequencing (PMID 30093597)
- RPS7: single-cell sequencing (PMID 30093597)
- RPS8: single-cell sequencing (PMID 30093597)
- RPS9: single-cell sequencing (PMID 30093597)
- RPSA: single-cell sequencing (PMID 30093597)
- RPUSD3: single-cell sequencing (PMID 30093597)
- RRAS2: single-cell sequencing (PMID 30093597)
- RRBP1: single-cell sequencing (PMID 30093597)
- RRM1: single-cell sequencing (PMID 30093597)
- RRN3: single-cell sequencing (PMID 30093597)
- RRP7A: single-cell sequencing (PMID 30093597)
- RRP8 (ribosomal RNA processing 8): single-cell sequencing (PMID 30093597)
- RRS1: single-cell sequencing (PMID 30093597)
- RSAD1: single-cell sequencing (PMID 30093597)
- RSBN1L: single-cell sequencing (PMID 30093597)
- RSF1: single-cell sequencing (PMID 30093597)
- RSL1D1: single-cell sequencing (PMID 30093597)
- RSL24D1: single-cell sequencing (PMID 30093597)
- RSPRY1: single-cell sequencing (PMID 30093597)
- RSRC2: single-cell sequencing (PMID 30093597)
- RSRP1: single-cell sequencing (PMID 30093597)
- RSU1: single-cell sequencing (PMID 30093597)
- RTCB (RNA 2',3'-cyclic phosphate and 5'-OH ligase): single-cell sequencing (PMID 30093597)
- RTF1 (RTF1 homolog, Paf1/RNA polymerase II complex component): single-cell sequencing (PMID 30093597)
- RTF2: reported as RTFDC1; single-cell sequencing (PMID 30093597)
- RTL5: reported as MAR5; single-cell sequencing (PMID 30093597)
- RTL6: reported as MAR6; single-cell sequencing (PMID 30093597)
- RTP4: single-cell sequencing (PMID 30093597)
- RTP5: single-cell sequencing (PMID 30093597)
- RTRAF: reported as C14orf166; single-cell sequencing (PMID 30093597)
- RUFY1: single-cell sequencing (PMID 30093597)
- RUNX2: single-cell sequencing (PMID 30093597)
- RUNX3 (RUNX family transcription factor 3): single-cell sequencing (PMID 30093597)
- RUVBL1: single-cell sequencing (PMID 30093597)
- RWDD1: single-cell sequencing (PMID 30093597)
- RWDD4: single-cell sequencing (PMID 30093597)
- RXRB: single-cell sequencing (PMID 30093597)
- RYBP: single-cell sequencing (PMID 30093597)
- RYK: single-cell sequencing (PMID 30093597)
- S100A10: single-cell sequencing (PMID 30093597)
- S100A11: single-cell sequencing (PMID 30093597)
- S100A4: single-cell sequencing (PMID 30093597)
- S100A6: single-cell sequencing (PMID 30093597)
- S100PBP (S100P binding protein): single-cell sequencing (PMID 30093597)
- S1PR1: single-cell sequencing (PMID 30093597)
- S1PR2: single-cell sequencing (PMID 30093597)
- S1PR4: single-cell sequencing (PMID 30093597)
- S1PR5 (sphingosine-1-phosphate receptor 5): single-cell sequencing (PMID 30093597)
- SAAL1: single-cell sequencing (PMID 30093597)
- SACM1L: single-cell sequencing (PMID 30093597)
- SAFB: single-cell sequencing (PMID 30093597)
- SAFB2: single-cell sequencing (PMID 30093597)
- SAMD12: single-cell sequencing (PMID 30093597)
- SAMD3: single-cell sequencing (PMID 30093597)
- SAMD9: single-cell sequencing (PMID 30093597)
- SAMD9L: single-cell sequencing (PMID 30093597)
- SAMM50: single-cell sequencing (PMID 30093597)
- SAMSN1: single-cell sequencing (PMID 30093597)
- SAP18: single-cell sequencing (PMID 30093597)
- SAP30BP: single-cell sequencing (PMID 30093597)
- SAR1A (secretion associated Ras related GTPase 1A): single-cell sequencing (PMID 30093597)
- SAR1B: single-cell sequencing (PMID 30093597)
- SARAF: single-cell sequencing (PMID 30093597)
- SARS1: reported as SARS; single-cell sequencing (PMID 30093597)
- SART1 (spliceosome associated factor 1, recruiter of U4/U6.U5 tri-snRNP): single-cell sequencing (PMID 30093597)
- SASH3 (SAM and SH3 domain containing 3): single-cell sequencing (PMID 30093597)
- SATB1: single-cell sequencing (PMID 30093597)
- SAXO6: single-cell sequencing (PMID 30093597)
- SBDS (SBDS ribosome maturation factor): single-cell sequencing (PMID 30093597)
- SBK1: single-cell sequencing (PMID 30093597)
- SBNO1: single-cell sequencing (PMID 30093597)
- SC5D: single-cell sequencing (PMID 30093597)
- SCAF1: single-cell sequencing (PMID 30093597)
- SCAF11: single-cell sequencing (PMID 30093597)
- SCAMP2: single-cell sequencing (PMID 30093597)
- SCAMP3: single-cell sequencing (PMID 30093597)
- SCAND1: single-cell sequencing (PMID 30093597)
- SCAPER: single-cell sequencing (PMID 30093597)
- SCCPDH: single-cell sequencing (PMID 30093597)
- SCD5 (stearoyl-CoA desaturase 5): single-cell sequencing (PMID 30093597)
- SCFD1: single-cell sequencing (PMID 30093597)
- SCLT1: single-cell sequencing (PMID 30093597)
- SCML4: single-cell sequencing (PMID 30093597)
- SCN1B: single-cell sequencing (PMID 30093597)
- SCP2: single-cell sequencing (PMID 30093597)
- SCRN2: single-cell sequencing (PMID 30093597)
- SCYL2: single-cell sequencing (PMID 30093597)
- SDAD1: single-cell sequencing (PMID 30093597)
- SDC4: single-cell sequencing (PMID 30093597)
- SDCBP: single-cell sequencing (PMID 30093597)
- SDE2: single-cell sequencing (PMID 30093597)
- SDF2: single-cell sequencing (PMID 30093597)
- SDF2L1: single-cell sequencing (PMID 30093597)
- SDF4 (stromal cell derived factor 4): single-cell sequencing (PMID 30093597)
- SDHA: single-cell sequencing (PMID 30093597)
- SDHAF2: single-cell sequencing (PMID 30093597)
- SDHB: single-cell sequencing (PMID 30093597)
- SDHC: single-cell sequencing (PMID 30093597)
- SDHD: single-cell sequencing (PMID 30093597)
- SEC11A: single-cell sequencing (PMID 30093597)
- SEC11C: single-cell sequencing (PMID 30093597)
- SEC13: single-cell sequencing (PMID 30093597)
- SEC14L1: single-cell sequencing (PMID 30093597)
- SEC22A: single-cell sequencing (PMID 30093597)
- SEC22B2P: reported as CH17-189H20.1; single-cell sequencing (PMID 30093597)
- SEC23A (SEC23 homolog A, COPII component): single-cell sequencing (PMID 30093597)
- SEC23B: single-cell sequencing (PMID 30093597)
- SEC23IP: single-cell sequencing (PMID 30093597)
- SEC31A: single-cell sequencing (PMID 30093597)
- SEC61A1: single-cell sequencing (PMID 30093597)
- SEC61B: single-cell sequencing (PMID 30093597)
- SEC61G: single-cell sequencing (PMID 30093597)
- SEC62: single-cell sequencing (PMID 30093597)
- SEC63: single-cell sequencing (PMID 30093597)
- SECISBP2L (SECIS binding protein 2 like): single-cell sequencing (PMID 30093597)
- SELENOF: reported as SEP15; single-cell sequencing (PMID 30093597)
- SELENOH (selenoprotein H): reported as C11orf31; single-cell sequencing (PMID 30093597)
- SELENOK: reported as SELK; single-cell sequencing (PMID 30093597)
- SELENOS: reported as VIMP; single-cell sequencing (PMID 30093597)
- SELENOT: reported as SELT; single-cell sequencing (PMID 30093597)
- SELENOW (selenoprotein W): reported as SEPW1; single-cell sequencing (PMID 30093597)
- SELL: single-cell sequencing (PMID 30093597)
- SELPLG: single-cell sequencing (PMID 30093597)
- SENP2: single-cell sequencing (PMID 30093597)
- SENP5: single-cell sequencing (PMID 30093597)
- SENP7: single-cell sequencing (PMID 30093597)
- SEP1: single-cell sequencing (PMID 30093597)
- SEP2: single-cell sequencing (PMID 30093597)
- SEP7: single-cell sequencing (PMID 30093597)
- SEPTIN6 (septin 6): reported as Sep6; single-cell sequencing (PMID 30093597)
- SERBP1: single-cell sequencing (PMID 30093597)
- SERF1A: single-cell sequencing (PMID 30093597)
- SERF2: single-cell sequencing (PMID 30093597)
- SERGEF: single-cell sequencing (PMID 30093597)
- SERINC1: single-cell sequencing (PMID 30093597)
- SERINC3: single-cell sequencing (PMID 30093597)
- SERP1: single-cell sequencing (PMID 30093597)
- SERPINA11: single-cell sequencing (PMID 30093597)
- SERPINB1: single-cell sequencing (PMID 30093597)
- SERTAD1: single-cell sequencing (PMID 30093597)
- SESN1: single-cell sequencing (PMID 30093597)
- SET: single-cell sequencing (PMID 30093597)
- SETD2: single-cell sequencing (PMID 30093597)
- SETD3: single-cell sequencing (PMID 30093597)
- SETD5: single-cell sequencing (PMID 30093597)
- SETX: single-cell sequencing (PMID 30093597)
- SF1: single-cell sequencing (PMID 30093597)
- SF3A1: single-cell sequencing (PMID 30093597)
- SF3A2: single-cell sequencing (PMID 30093597)
- SF3B1: single-cell sequencing (PMID 30093597)
- SF3B2: single-cell sequencing (PMID 30093597)
- SF3B3: single-cell sequencing (PMID 30093597)
- SF3B4: single-cell sequencing (PMID 30093597)
- SF3B5: single-cell sequencing (PMID 30093597)
- SF3B6: single-cell sequencing (PMID 30093597)
- SFI1: single-cell sequencing (PMID 30093597)
- SFMBT1: single-cell sequencing (PMID 30093597)
- SFPQ: single-cell sequencing (PMID 30093597)
- SFR1: single-cell sequencing (PMID 30093597)
- SFRP2 (secreted frizzled related protein 2): single-cell sequencing (PMID 30093597)
- SFT2D1: single-cell sequencing (PMID 30093597)
- SFT2D2: single-cell sequencing (PMID 30093597)
- SFXN1: single-cell sequencing (PMID 30093597)
- SFXN5 (sideroflexin 5): single-cell sequencing (PMID 30093597)
- SGF29: single-cell sequencing (PMID 30093597)
- SGSM3: single-cell sequencing (PMID 30093597)
- SH2D1A (SH2 domain containing 1A): single-cell sequencing (PMID 30093597)
- SH2D1B: single-cell sequencing (PMID 30093597)
- SH2D2A (SH2 domain containing 2A): single-cell sequencing (PMID 30093597)
- SH2D3A: single-cell sequencing (PMID 30093597)
- SH3BGRL: single-cell sequencing (PMID 30093597)
- SH3BGRL3: single-cell sequencing (PMID 30093597)
- SH3BP1: single-cell sequencing (PMID 30093597)
- SH3BP2: single-cell sequencing (PMID 30093597)
- SH3BP5: single-cell sequencing (PMID 30093597)
- SH3D19: single-cell sequencing (PMID 30093597)
- SH3GLB1: single-cell sequencing (PMID 30093597)
- SH3KBP1: single-cell sequencing (PMID 30093597)
- SH3YL1: single-cell sequencing (PMID 30093597)
- SHARPIN: single-cell sequencing (PMID 30093597)
- SHFL (shiftless antiviral inhibitor of ribosomal frameshifting): reported as C19orf66; single-cell sequencing (PMID 30093597)
- SHISA5: single-cell sequencing (PMID 30093597)
- SHISAL2A: reported as FAM159A; single-cell sequencing (PMID 30093597)
- SHKBP1 (SH3KBP1 binding protein 1): single-cell sequencing (PMID 30093597)
- SHLD1: reported as C20orf196; single-cell sequencing (PMID 30093597)
- SHLD2: reported as FAM35A; single-cell sequencing (PMID 30093597)
- SHMT2: single-cell sequencing (PMID 30093597)
- SHOC2: single-cell sequencing (PMID 30093597)
- SHPRH: single-cell sequencing (PMID 30093597)
- SIAH2: single-cell sequencing (PMID 30093597)
- SIDT1-AS1: single-cell sequencing (PMID 30093597)
- SIDT2: single-cell sequencing (PMID 30093597)
- SIGIRR: single-cell sequencing (PMID 30093597)
- SIGLEC7: single-cell sequencing (PMID 30093597)
- SIGMAR1: single-cell sequencing (PMID 30093597)
- SIKE1: single-cell sequencing (PMID 30093597)
- SIMC1: single-cell sequencing (PMID 30093597)
- SIN3A: single-cell sequencing (PMID 30093597)
- SINHCAF (SIN3-HDAC complex associated factor): reported as FAM60A; single-cell sequencing (PMID 30093597)
- SIPA1: single-cell sequencing (PMID 30093597)
- SIPA1L1: single-cell sequencing (PMID 30093597)
- SIRAL2: single-cell sequencing (PMID 30093597)
- SIRPG: single-cell sequencing (PMID 30093597)
- SIRT2: single-cell sequencing (PMID 30093597)
- SIRT7 (sirtuin 7): single-cell sequencing (PMID 30093597)
- SKA2: single-cell sequencing (PMID 30093597)
- SKAP1: single-cell sequencing (PMID 30093597)
- SKI: single-cell sequencing (PMID 30093597)
- SKIC8: single-cell sequencing (PMID 30093597)
- SKIL: single-cell sequencing (PMID 30093597)
- SKP1: single-cell sequencing (PMID 30093597)
- SLA: single-cell sequencing (PMID 30093597)
- SLA2: single-cell sequencing (PMID 30093597)
- SLAMF1: single-cell sequencing (PMID 30093597)
- SLAMF6: single-cell sequencing (PMID 30093597)
- SLAMF7: single-cell sequencing (PMID 30093597)
- SLBP: single-cell sequencing (PMID 30093597)
- SLC10A3: single-cell sequencing (PMID 30093597)
- SLC12A2: single-cell sequencing (PMID 30093597)
- SLC14A2: single-cell sequencing (PMID 30093597)
- SLC15A4: single-cell sequencing (PMID 30093597)
- SLC16A3: single-cell sequencing (PMID 30093597)
- SLC16A8: single-cell sequencing (PMID 30093597)
- SLC1A4: single-cell sequencing (PMID 30093597)
- SLC20A1: single-cell sequencing (PMID 30093597)
- SLC25A10: single-cell sequencing (PMID 30093597)
- SLC25A11: single-cell sequencing (PMID 30093597)
- SLC25A12: single-cell sequencing (PMID 30093597)
- SLC25A18: single-cell sequencing (PMID 30093597)
- SLC25A20: single-cell sequencing (PMID 30093597)
- SLC25A22: single-cell sequencing (PMID 30093597)
- SLC25A26: single-cell sequencing (PMID 30093597)
- SLC25A3: single-cell sequencing (PMID 30093597)
- SLC25A32: single-cell sequencing (PMID 30093597)
- SLC25A36: single-cell sequencing (PMID 30093597)
- SLC25A37: single-cell sequencing (PMID 30093597)
- SLC25A38: single-cell sequencing (PMID 30093597)
- SLC25A39: single-cell sequencing (PMID 30093597)
- SLC25A42: single-cell sequencing (PMID 30093597)
- SLC25A46: single-cell sequencing (PMID 30093597)
- SLC25A5 (solute carrier family 25 member 5): single-cell sequencing (PMID 30093597)
- SLC25A6: single-cell sequencing (PMID 30093597)
- SLC27A2 (solute carrier family 27 member 2): single-cell sequencing (PMID 30093597)

Cell type: Natural killer T (NKT) cell, Fetal kidney
Cell Ontology: CL:0000623
Papers: Single-cell transcriptomes from human kidneys reveal the cellular identity of renal tumors. Science (New York, N.Y.) 2018 (PMID 30093597)
